Organism: Homo sapiens
Source: miEAA, GO Annotations indirect mature

microRNAs (233):
hsa-miR-4803, hsa-miR-6514-5p, hsa-miR-7112-3p, hsa-miR-215-5p, hsa-miR-548t-5p, hsa-miR-4731-5p, hsa-miR-4722-3p, hsa-miR-365b-5p, hsa-miR-5089-5p, hsa-miR-361-5p, hsa-miR-92b-3p, hsa-miR-552-5p, hsa-miR-1297, hsa-miR-143-3p, hsa-miR-6741-5p, hsa-miR-20a-5p, hsa-miR-873-5p, hsa-miR-7855-5p, hsa-miR-5001-3p, hsa-miR-4775, hsa-miR-6086, hsa-miR-6787-3p, hsa-miR-3200-5p, hsa-miR-4770, hsa-miR-4725-5p,
hsa-miR-20b-5p, hsa-miR-646, hsa-miR-106a-5p, hsa-miR-6840-3p, hsa-miR-374a-3p, hsa-miR-4668-5p, hsa-miR-3199, hsa-miR-320a-3p, hsa-miR-20a-3p, hsa-miR-1304-3p, hsa-miR-29a-3p, hsa-miR-7114-5p, hsa-miR-4740-3p, hsa-miR-6072, hsa-miR-569, hsa-miR-663b, hsa-miR-302e, hsa-miR-548an, hsa-miR-143-5p, hsa-miR-548c-3p, hsa-miR-154-5p, hsa-miR-16-5p, hsa-miR-503-5p, hsa-miR-548az-5p, hsa-miR-15b-5p,
hsa-miR-223-5p, hsa-miR-3650, hsa-miR-26b-3p, hsa-miR-132-3p, hsa-miR-4662b, hsa-miR-567, hsa-miR-3976, hsa-miR-367-3p, hsa-miR-1253, hsa-miR-335-5p, hsa-miR-29b-1-5p, hsa-miR-5693, hsa-miR-122-5p, hsa-miR-7108-5p, hsa-miR-4426, hsa-miR-6758-5p, hsa-miR-297, hsa-miR-5690, hsa-miR-4793-5p, hsa-miR-1976, hsa-let-7b-5p, hsa-miR-6778-3p, hsa-miR-1273h-3p, hsa-miR-2054, hsa-miR-665,
hsa-miR-4753-5p, hsa-miR-192-5p, hsa-miR-5698, hsa-miR-3652, hsa-miR-4691-5p, hsa-miR-9-3p, hsa-miR-4326, hsa-miR-1234-3p, hsa-miR-4434, hsa-miR-4711-5p, hsa-miR-30a-3p, hsa-miR-3134, hsa-miR-520b-3p, hsa-miR-5589-5p, hsa-miR-32-5p, hsa-miR-610, hsa-miR-6500-3p, hsa-miR-93-5p, hsa-miR-4534, hsa-miR-193b-3p, hsa-miR-7854-3p, hsa-miR-6838-5p, hsa-miR-2276-3p, hsa-miR-6750-5p, hsa-miR-222-3p,
hsa-miR-504-3p, hsa-miR-545-3p, hsa-miR-6890-3p, hsa-miR-3162-5p, hsa-miR-7-5p, hsa-miR-577, hsa-miR-195-5p, hsa-miR-512-3p, hsa-miR-129-5p, hsa-miR-6856-5p, hsa-miR-636, hsa-miR-19b-3p, hsa-miR-1268a, hsa-miR-4279, hsa-miR-6789-3p, hsa-miR-221-3p, hsa-miR-5692a, hsa-miR-302c-3p, hsa-miR-372-3p, hsa-miR-4485-5p, hsa-miR-6733-3p, hsa-miR-5703, hsa-miR-218-5p, hsa-miR-4531, hsa-miR-1304-5p,
hsa-miR-590-3p, hsa-miR-497-5p, hsa-miR-5584-5p, hsa-miR-4516, hsa-miR-520g-3p, hsa-miR-548v, hsa-miR-520d-3p, hsa-miR-375-3p, hsa-miR-5697, hsa-miR-548n, hsa-miR-655-5p, hsa-miR-8052, hsa-miR-363-3p, hsa-miR-3136-3p, hsa-miR-424-5p, hsa-miR-6088, hsa-miR-943, hsa-miR-6768-3p, hsa-miR-4465, hsa-miR-6733-5p, hsa-miR-7107-5p, hsa-miR-6739-5p, hsa-miR-3135b, hsa-miR-34a-5p, hsa-miR-29b-3p,
hsa-miR-302b-3p, hsa-miR-134-3p, hsa-miR-4430, hsa-miR-1-3p, hsa-miR-302d-3p, hsa-miR-146b-5p, hsa-miR-22-5p, hsa-miR-377-5p, hsa-miR-4294, hsa-miR-186-3p, hsa-miR-5094, hsa-miR-2116-5p, hsa-miR-23b-3p, hsa-miR-519d-3p, hsa-miR-17-5p, hsa-miR-6794-3p, hsa-miR-15a-5p, hsa-miR-4708-5p, hsa-miR-8066, hsa-miR-5582-5p, hsa-miR-29c-3p, hsa-miR-3115, hsa-miR-520e-3p, hsa-miR-4781-3p, hsa-miR-4639-3p,
hsa-miR-4309, hsa-miR-4524b-5p, hsa-miR-365a-5p, hsa-miR-520a-3p, hsa-miR-3146, hsa-miR-106b-5p, hsa-miR-331-3p, hsa-miR-520h, hsa-miR-4302, hsa-miR-6792-3p, hsa-miR-6716-5p, hsa-miR-6736-3p, hsa-miR-8055, hsa-miR-3148, hsa-miR-92a-3p, hsa-miR-19a-3p, hsa-miR-580-3p, hsa-miR-25-3p, hsa-miR-520c-3p, hsa-miR-1268b, hsa-miR-5197-3p, hsa-miR-373-3p, hsa-miR-4524a-5p, hsa-miR-595, hsa-miR-6891-3p,
hsa-miR-582-5p, hsa-miR-3153, hsa-miR-619-5p, hsa-miR-4480, hsa-miR-3678-3p, hsa-miR-6747-3p, hsa-miR-6499-3p, hsa-miR-6727-3p, hsa-miR-4433a-3p, hsa-miR-526b-3p, hsa-miR-4682, hsa-miR-6822-5p, hsa-miR-4647, hsa-miR-1289, hsa-miR-708-3p, hsa-miR-4506, hsa-miR-26a-5p, hsa-miR-8082, hsa-miR-185-5p, hsa-miR-101-3p, hsa-miR-155-5p, hsa-miR-7155-3p, hsa-miR-4677-5p, hsa-miR-124-3p, hsa-miR-302a-3p,
hsa-miR-187-5p, hsa-miR-26b-5p, hsa-miR-5196-3p, hsa-miR-6506-5p, hsa-miR-9500, hsa-miR-6134, hsa-miR-3198, hsa-miR-21-5p

microRNA set: mitochondrial genome maintenance (GO:0000002)
